Organism: Mus musculus
Source: Rat Genome Database disease ontology annotations
Evidence codes: IAGP association of genotype and phenotype; ISO sequence orthology

Genes annotated directly (1):
- Sh3tc2 (SH3 domain and tetratricopeptide repeats 2): IAGP from MouseDO; ISO from CTD; ISO from OMIM; 1 more

Disease: Charcot-Marie-Tooth disease type 4C
A Charcot-Marie-Tooth disease type 4 that has material basis in homozygous or compound heterozygous mutation in the SH3TC2 gene.
Identifier: DOID:0110183
Synonyms: Charcot-Marie-Tooth disease, demyelinating, autosomal recessive, type 4C; Charcot-Marie-Tooth disease, demyelinating, type 4C; Charcot-Marie-Tooth Neuropathy, type 4C; CMT 4C; CMT4C
Parent terms: is a Charcot-Marie-Tooth disease type 4; is a autosomal recessive disease
